negative regulation of protein kinase activity
Danio rerio, Gene Ontology annotations

Any process that stops, prevents, or reduces the frequency, rate or extent of protein kinase activity.

Identifier: GO:0006469
Synonyms: down regulation of protein kinase activity; down-regulation of protein kinase activity; downregulation of protein kinase activity
Parent terms: is a negative regulation of protein phosphorylation; is a negative regulation of kinase activity; is a regulation of protein kinase activity
Child terms with annotated genes: negative regulation of protein tyrosine kinase activity (3); negative regulation of protein serine/threonine kinase activity (1)
Aspect: biological process
Evidence codes: ISS sequence or structural similarity

Genes annotated directly (1):
- rtraf (RNA transcription, translation and transport factor): involved in, ISS

Further genes annotated to more specific terms (4):
aida, errfi1b, zfyve28, zgpat
